# hereditary spastic paraplegia 39

Organism: Xenopus tropicalis
Source: Alliance of Genome Resources disease annotations
Evidence codes: IEA electronic annotation

A hereditary spastic paraplegia that has material basis in mutation in the PNPLA6 gene on chromosome 19p13.

Associated genes (1):
- pnpla6 (patatin like phospholipase domain containing 6): implicated via orthology, IEA based on PNPLA6 (Hsa)

Identifier: DOID:0110790
Synonyms: autosomal recessive spastic paraplegia 39; autosomal recessive spastic paraplegia type 39; NTEMND; NTE-related motor neuron disorder; spastic paraplegia 39; spastic paraplegia due to neuropathy target esterase mutation
Parent terms: is a autosomal recessive disease; is a hereditary spastic paraplegia
